Organism: Homo sapiens
Source: Probes & Drugs

Targets (4):
- ALDH1A1 (aldehyde dehydrogenase 1 family member A1): biochemical pActivity 4.95
- FTL (ferritin light chain): biochemical pActivity 4.7
- L3MBTL1 (L3MBTL histone methyl-lysine binding protein 1): biochemical pActivity 6.85
- LMNA (lamin A/C): biochemical pActivity 7.65

Compound: PD229659
